Organism: Homo sapiens
Source: ChEA3 tissue library, ovary
Content: genes co-expressed with the factor in samples of this tissue

Co-expressed genes (300):
ZNF124, ZNF440, ZNF709, ZNF681, ZNF561, TIA1, SPAST, SPATA31E2P, CYP4F9P, RIMBP3, NDUFB1, NDUFB7, YIPF4, ZNF564, NRSN1, HDGFL1, SLC30A6, CTD-2557P19.4, HBP1, TMEM106B, OR7E16P, RPS7, PPEF2, ALG10B, RPL18A,
ZNF322, MED15P7, ARPC5, ZNF791, ZNF443, ZNF441, DPY19L4, MRPL42, MTND2P18, H1-5, ZNF844, MFN1, H4C4, KLHL24, ZNF100, CTAG1A, SACK1A, KANSL1L, SLC35A5, AC005086.3, ZNF266, MTND5P23, ZBTB44, MTND2P20, MTND2P22,
H2AC7, ZNF558, MTND5P29, H2BC4, GLRX5, MAGT1, ATL2, PPP1R26P3, PLCG2, IFT70B, MTND4P1, ZNF426, AC093826.1, ZNF43, MTCYBP15, SAMD13, SINHCAF, OR7A11P, CTNNB1, ZNF506, ZNF730, OSBPL10, ING4, CPNE3, XPO1,
NAB1, ZNF136, UBL5, HNF4GP1, SDHAF4, ARMC10, RPS3A, PCNP, LRRC75A, PHB2, COP1, AC005255.5, HNRNPLL, RP11-68E19.1, NDUFB5, H1-3, RP11-68D16.2, CTB-159G17.4, CMTM6, KLHDC2, ZNF700, RP11-536C10.20, CTD-2192J16.17, PABPC1P12, MTND2P19,
OR11J2P, CTAG1B, H2AC20, H1-2, MBOAT1, RBBP4, IGHVIII-13-1, ZNF254, TMEM165, ZNF626, SUGT1, TRUB1, BMPR1A, RPL10A, CLN5, B3GNT2, MPTX1, STAG2, TMEM67, CAND1, H2BC21, PCMTD2, FEM1B, ZNF562, ZNF559,
PCMTD1, CTA-369K23.1, CCNT2P1, ZNF32, ACTR3BP2, RP11-417J1.3, SERP1, KIAA1328, MTND5P33, PPM1A, RP11-59E19.3, NDUFS1, THNSL1, TMEM183A, MOB1A, NIPSNAP2, FZD3, AHR, ZNF354B, H4C6, ZMYM2, NARS2, PLLP, ZBTB41, SMAD2,
RPS8, PYURF, PTCD3, MTND6P16, NEFMP1, MTND1P17, STK38L, SP3, APPL1, RIMBP3C, RP11-1217F2.17, RP11-255H23.2, ZNF680, ZNF737, ENPP4, AC062016.2, WBP1LP6, SUMF1, MTND5P17, ZNF268, FBXL3, DUXAP9, RP11-42L13.3, AC171558.1, PPP4R2,
GPALPP1, ZNF451, ZNF708, MTCO3P39, MTND3P22, BLOC1S6, H2BC26, RPAP2, RCN2, G2E3, C12orf76, ADD3, ZNF98, TSC22D1, ZNF148, STK33, PPP4R3B, SCAI, OR11J5P, L2HGDH, CREB1, IGHVII-30-43, CAPZA2, MTND5P24, REG1CP,
PDE12, OR4N4, TSLIG2, GSX1, EIF4BP4, CXCR4, CTD-2192J16.20, CHP2, MAGED2, DNAJC10, NOPCHAP1, ZNF121, FAABTP, RPL24, RGS9, SRP9, ZNF253, MIPOL1, COX5B, SGO1P2, FAM204A, MTND1P24, DCUN1D1, RPS11, GLYCAM1,
BPNT1, RPL39, MTCYBP20, RP11-234B24.5, CARF, NNT, ANAPC16, PEX13, H2AC19, MTND2P13, GOLM2, NSL1, RP11-1E11.2, OR4K16P, ZNF623, AC007326.1, MTCYBP10, OR10C1, FUT8, RP11-1217F2.18, AC009977.1, MTCO1P48, ASB3, SLC25A40, ZNF257,
MTCO2P7, LYPLA1, MAT2B, SAMTOR, SPG21, FAM8A1, ZDHHC20, ZNF678, CT476828.21, CT476828.5, ZNF770, LIN7C, CCDC125, PABPC1P6, FRS2, RPL17, MTND2P33, FBXL5, SH3YL1, RP11-566K19.11, ZNF738, ATRAID, PTPN4, TMEM128, PPIP5K2,
SLC33A1, ABRAXAS1, ZNF250, H3C8, RPS6, ANKRD46, OR51P1P, NDUFA9, ASTN2, GTPBP10, TBL1XR1, FAM228B, H3C15, H3C14, SIKE1, ARL5B, AC018717.2, PIAS2, ARHGAP12, EXOC4, MTND6P10, AC144838.2, CT476828.20, RAB6C-AS1, ARL5A

Transcription factor: ZNF627 (zinc finger protein 627)
